GO term: phospholipase C-activating G protein-coupled glutamate receptor signaling pathway
Species: Xenopus tropicalis
Database: Gene Ontology annotations
Description: A phospholipase C-activating G protein-coupled receptor signaling pathway initiated by glutamate binding to its receptor on the surface of a target cell, and ending with the regulation of a downstream cellular process, e.g. transcription.
Identifier: GO:0007206
Parent terms: is a phospholipase C-activating G protein-coupled receptor signaling pathway; is a G protein-coupled glutamate receptor signaling pathway
Aspect: biological process
Evidence codes: IEA electronic annotation

Genes annotated directly (2):
- grm5 (glutamate receptor, metabotropic 5): acts upstream of or within, IEA
- grm1 (glutamate receptor, metabotropic 1): acts upstream of or within, IEA
